Gene set: Substance Use Disorders
Species: Homo sapiens
Database: Enrichr library DisGeNET
Set type: genes associated with a disease
Resource: https://www.disgenet.org

Genes (142):
- PIWIL1 (piwi like RNA-mediated gene silencing 1)
- FAAH (fatty acid amide hydrolase)
- ZNF366 (zinc finger protein 366)
- AGBL4 (AGBL carboxypeptidase 4)
- LEP (leptin)
- PRKCH (protein kinase C eta)
- DDX1 (DEAD-box helicase 1)
- HTR1A (5-hydroxytryptamine receptor 1A)
- PTPRF (protein tyrosine phosphatase receptor type F)
- SPMIP5 (sperm microtubule inner protein 5)
- PLA2R1 (phospholipase A2 receptor 1)
- APPL2 (adaptor protein, phosphotyrosine interacting with PH domain and leucine zipper 2)
- CTNNA3 (catenin alpha 3)
- GRIA4 (glutamate ionotropic receptor AMPA type subunit 4)
- ABCC4 (ATP binding cassette subfamily C member 4 (PEL blood group))
- CNR1 (cannabinoid receptor 1)
- CHRNA5 (cholinergic receptor nicotinic alpha 5 subunit)
- ZNF804A (zinc finger protein 804A)
- TIAM2 (TIAM Rac1 associated GEF 2)
- CHRNB4 (cholinergic receptor nicotinic beta 4 subunit)
- C5orf63 (chromosome 5 open reading frame 63)
- LDLRAD3 (low density lipoprotein receptor class A domain containing 3)
- FHIT (fragile histidine triad diadenosine triphosphatase)
- BPIFA2 (BPI fold containing family A member 2)
- ALB (albumin)
- ATP1B1 (ATPase Na+/K+ transporting subunit beta 1)
- CSRNP3 (cysteine and serine rich nuclear protein 3)
- LIMCH1 (LIM and calponin homology domains 1)
- FAM184A (family with sequence similarity 184 member A)
- HSPA12A (heat shock protein family A (Hsp70) member 12A)
- FHOD3 (formin homology 2 domain containing 3)
- MIR183 (microRNA 183)
- DRD3 (dopamine receptor D3)
- BCAR3 (BCAR3 adaptor protein, NSP family member)
- FKBP5 (FKBP prolyl isomerase 5)
- PCDH15 (protocadherin related 15)
- CSMD1 (CUB and Sushi multiple domains 1)
- CCDC91 (coiled-coil domain containing 91)
- CSRP3 (cysteine and glycine rich protein 3)
- XPO6 (exportin 6)
- SLC2A13 (solute carrier family 2 member 13)
- OR51E1 (olfactory receptor family 51 subfamily E member 1)
- DRD2 (dopamine receptor D2)
- CHCHD3 (coiled-coil-helix-coiled-coil-helix domain containing 3)
- NRXN3 (neurexin 3)
- RHBDD3 (rhomboid domain containing 3)
- KLF12 (KLF transcription factor 12)
- FAM184B (family with sequence similarity 184 member B)
- NPY (neuropeptide Y)
- CAD (carbamoyl-phosphate synthetase 2, aspartate transcarbamylase, and dihydroorotase)
- MPP7 (MAGUK p55 scaffold protein 7)
- DISC1 (DISC1 scaffold protein)
- TLR4 (toll like receptor 4)
- ABLIM1 (actin binding LIM protein 1)
- XYLT1 (xylosyltransferase 1)
- GRM5 (glutamate metabotropic receptor 5)
- XKR4 (XK related 4)
- CSMD3 (CUB and Sushi multiple domains 3)
- AVPR1A (arginine vasopressin receptor 1A)
- CFTR (CF transmembrane conductance regulator)
- THSD4 (thrombospondin type 1 domain containing 4)
- TTC21B (tetratricopeptide repeat domain 21B)
- GRIK2 (glutamate ionotropic receptor kainate type subunit 2)
- MAOA (monoamine oxidase A)
- RTL6 (retrotransposon Gag like 6)
- SEMA6D (semaphorin 6D)
- HTR1B (5-hydroxytryptamine receptor 1B)
- ZNF606 (zinc finger protein 606)
- EIPR1 (EARP complex and GARP complex interacting protein 1)
- FARP1 (FERM, ARH/RhoGEF and pleckstrin domain protein 1)
- ETV6 (ETS variant transcription factor 6)
- TMPRSS7 (transmembrane serine protease 7)
- STAR (steroidogenic acute regulatory protein)
- FRMD4A (FERM domain containing 4A)
- SLK (STE20 like kinase)
- PRKCE (protein kinase C epsilon)
- QSOX1 (quiescin sulfhydryl oxidase 1)
- DSCAM (DS cell adhesion molecule)
- PMAIP1 (phorbol-12-myristate-13-acetate-induced protein 1)
- PACS1 (phosphofurin acidic cluster sorting protein 1)
- PARVA (parvin alpha)
- SLC45A2 (solute carrier family 45 member 2)
- ALDH1A1 (aldehyde dehydrogenase 1 family member A1)
- DBH (dopamine beta-hydroxylase)
- NME7 (NME/NM23 family member 7)
- POLR1D (RNA polymerase I and III subunit D)
- DNAH8 (dynein axonemal heavy chain 8)
- PBX1 (PBX homeobox 1)
- AKAP7 (A-kinase anchoring protein 7)
- SYNE1 (spectrin repeat containing nuclear envelope protein 1)
- MKNK1 (MAPK interacting serine/threonine kinase 1)
- PDE1C (phosphodiesterase 1C)
- OPRM1 (opioid receptor mu 1)
- AFF3 (ALF transcription elongation factor 3)
- PATJ (PATJ crumbs cell polarity complex component)
- MSRA (methionine sulfoxide reductase A)
- HTR2A (5-hydroxytryptamine receptor 2A)
- CERS6 (ceramide synthase 6)
- CD274 (CD274 molecule)
- CDH13 (cadherin 13)
- MORN4 (MORN repeat containing 4)
- CDCP1 (CUB domain containing protein 1)
- GRM7 (glutamate metabotropic receptor 7)
- OPRD1 (opioid receptor delta 1)
- MYO6 (myosin VI)
- HYCC1 (hyccin PI4KA lipid kinase complex subunit 1)
- TENM2 (teneurin transmembrane protein 2)
- SLC10A2 (solute carrier family 10 member 2)
- ANO4 (anoctamin 4)
- OPRK1 (opioid receptor kappa 1)
- CXCL14 (C-X-C motif chemokine ligand 14)
- SLC6A4 (solute carrier family 6 member 4)
- COLEC12 (collectin subfamily member 12)
- LYVE1 (lymphatic vessel endothelial hyaluronan receptor 1)
- CNTNAP2 (contactin associated protein 2)
- C19orf18 (chromosome 19 open reading frame 18)
- NDRG1 (N-myc downstream regulated 1)
- NRCAM (neuronal cell adhesion molecule)
- MACROD2 (mono-ADP ribosylhydrolase 2)
- ADARB2 (adenosine deaminase RNA specific B2 (inactive))
- DRD4 (dopamine receptor D4)
- CHD1L (chromodomain helicase DNA binding protein 1 like)
- MIR96 (microRNA 96)
- EHHADH (enoyl-CoA hydratase and 3-hydroxyacyl CoA dehydrogenase)
- SLC22A3 (solute carrier family 22 member 3)
- RAD51B (RAD51 paralog B)
- MPC1 (mitochondrial pyruvate carrier 1)
- SAMD4A (sterile alpha motif domain containing 4A)
- PRPF4 (pre-mRNA splicing tri-snRNP complex factor PRPF4)
- CADPS2 (calcium dependent secretion activator 2)
- CHRM2 (cholinergic receptor muscarinic 2)
- LRMDA (leucine rich melanocyte differentiation associated)
- COMT (catechol-O-methyltransferase)
- CYP2D6 (cytochrome P450 family 2 subfamily D member 6 (gene/pseudogene))
- WDR11 (WD repeat domain 11)
- ZNF385D (zinc finger protein 385D)
- DOCK1 (dedicator of cytokinesis 1)
- TPH2 (tryptophan hydroxylase 2)
- GBA3 (glucosylceramidase beta 3 (gene/pseudogene))
- FKBP15 (FKBP prolyl isomerase family member 15)
- MYO5C (myosin VC)
- INSR (insulin receptor)
